Kinase: PRKD3 (protein kinase D3)
Species: Homo sapiens
Database: KEA3, PhosD.All library
Content: substrates predicted by PhosD

Predicted substrates (54):
- ABL1 (ABL proto-oncogene 1, non-receptor tyrosine kinase)
- ADAP1 (ArfGAP with dual PH domains 1)
- AKAP13 (A-kinase anchoring protein 13)
- AKT1 (AKT serine/threonine kinase 1)
- ARHGEF11 (Rho guanine nucleotide exchange factor 11)
- ARHGEF6 (Rac/Cdc42 guanine nucleotide exchange factor 6)
- ARHGEF7 (Rho guanine nucleotide exchange factor 7)
- BARD1 (BRCA1 associated RING domain 1)
- BCL3 (BCL3 transcription coactivator)
- BTK (Bruton tyrosine kinase)
- CAMK2A (calcium/calmodulin dependent protein kinase II alpha)
- EGFR (epidermal growth factor receptor)
- GIT1 (GIT ArfGAP 1)
- GIT2 (GIT ArfGAP 2)
- GRK2 (G protein-coupled receptor kinase 2)
- GRK3 (G protein-coupled receptor kinase 3)
- GRK5 (G protein-coupled receptor kinase 5)
- GRK6 (G protein-coupled receptor kinase 6)
- GSK3A (glycogen synthase kinase 3 alpha)
- IBTK (inhibitor of Bruton tyrosine kinase)
- IGF1R (insulin like growth factor 1 receptor)
- KIDINS220 (kinase D interacting substrate 220)
- KIF1A (kinesin family member 1A)
- MAP3K11 (mitogen-activated protein kinase kinase kinase 11)
- MAPK13 (mitogen-activated protein kinase 13)
- MAPK8 (mitogen-activated protein kinase 8)
- MAPK9 (mitogen-activated protein kinase 9)
- MARK2 (microtubule affinity regulating kinase 2)
- NEK2 (NIMA related kinase 2)
- PAK1 (p21 (RAC1) activated kinase 1)
- PAK2 (p21 (RAC1) activated kinase 2)
- PAK3 (p21 (RAC1) activated kinase 3)
- PDPK1 (3-phosphoinositide dependent protein kinase 1)
- PLCG1 (phospholipase C gamma 1)
- PLCG2 (phospholipase C gamma 2)
- PRKACA (protein kinase cAMP-activated catalytic subunit alpha)
- PRKCA (protein kinase C alpha)
- PRKCB (protein kinase C beta)
- PRKCD (protein kinase C delta)
- PRKCE (protein kinase C epsilon)
- PRKCG (protein kinase C gamma)
- PRKCH (protein kinase C eta)
- PRKCZ (protein kinase C zeta)
- PRKD1 (protein kinase D1)
- PRKD3 (protein kinase D3)
- PRKDC (protein kinase, DNA-activated, catalytic subunit)
- PTK2 (protein tyrosine kinase 2)
- PTK2B (protein tyrosine kinase 2 beta)
- SGK1 (serum/glucocorticoid regulated kinase 1)
- SGK3 (serum/glucocorticoid regulated kinase family member 3)
- SRC (SRC proto-oncogene, non-receptor tyrosine kinase)
- SYK (spleen associated tyrosine kinase)
- TRIB3 (tribbles pseudokinase 3)
- ZDHHC17 (zDHHC palmitoyltransferase 17)
